Joubert Syndrome 18
Homo sapiens, Rat Genome Database disease ontology annotations

A Joubert syndrome that has material basis in homozygous mutation in the TCTN3 gene on chromosome 10q24.

Identifier: DOID:0110987
Synonyms: JBTS18
Parent terms: is a Joubert syndrome
Evidence codes: IAGP association of genotype and phenotype

Genes annotated directly (1):
- TCTN3 (tectonic family member 3): IAGP from ClinVar; IAGP from OMIM; IAGP from ClinVar PMID:16199547; 6 more
